# Foxo1 (forkhead box O1)

Organism: Mus musculus
Source: ChIP-Atlas target genes
Method: ChIP-seq peaks within 1 kb of the transcription start site, averaged over public experiments; at most 1,000 genes are listed

Genes ranked by mean peak score (1000):
Fyco1 Crebl2 Otud1 Txnip Pnrc1 Hbp1 Max Map3k6 Ythdc1 Phlpp1 Junb Ccni 2010109A12Rik Gpr19 Prcc Oasl1 Erdr1x Pnkd Aamp Tmem115 Nop14 Grk4 Cnnm3 Pot1a Asmt
Calcoco1 Sympk Foxa3 Abhd8 Mrpl34 Pierce2 Ccpg1 Tbc1d17 Akt1s1 9430015G10Rik Zfp607b Fam168a Gid4 Ube2b Btrc Tpp2 Hexim2 Il16 Frg1 Rmnd5a Maf1 Sharpin Sidt2 Ap2m1 Aak1
Ypel3 Nup153 Ralbp1 Map3k10 Tmem258 Fen1 Ddx17 Desi2 Tprg1l Rpgrip1l Fto Nr1d2 Tmem203 Ndor1 Plaa Ndrg3 Usp5 Cdca3 Kiz Stag2 M6pr Pdk4 Timm22 Ncln Slc39a10
Zer1 1110004F10Rik Katnal1 Zcchc8 Smpd3 Pxk Stk11 Smarcal1 Banp Naa38 Cyb5d1 Cbll1 Nudcd1 Eny2 Tial1 Phf13 Etv5 Pemt Mynn Ints9 Hmbox1 Cep128 Sirt2 Nfkbib Nfxl1
Stk25 Lcorl Mtmr14 Abcf2 Pcmtd2 Otud4 Tmem43 Chchd4 Qtrt2 Ccdc191 Ormdl3 Tmem140 Polr2a Nuf2 Srsf2 Mfsd11 Aplf Dffa Wbp2 Txnl4b Dhx38 Ptprf Rsbn1 Abcb8 Sec11c
Adipor2 Zfp874b 1700008O03Rik Appl2 Dhx8 Pa2g4 Fbxl3 Rangap1 Nfat5 Strn Hjurp A730008H23Rik Dcaf11 Ing3 Clec16a Polr3b Nbr1 Brca1 Zbtb7a Tfap4 Septin7 Ap5s1 Dhx40 Nsmce4a Pafah2
Ubl7 Sertad3 Pcm1 Mrpl17 Zfyve1 Vcpip1 Vkorc1 Zfp317 Hibadh Btg1 Klhl24 Cwc22 Tor1aip2 Tor1aip1 Ddx5 Cep95 Zfp146 Bcl2l12 Ubald1 Wnk1 Thyn1 Acad8 Zfp949 Usp48 Auh
Ctdsp2 Lrrc51 Psmc4 Phf12 Polg2 Pomt2 Gstz1 Cic Cfdp1 Zc3h13 Trim23 Trappc13 Shld3 Tcf4 Rexo2 Zscan22 Rpia Ipo13 Hnrnpa2b1 Cbx3 Sf3b2 Pi4k2a Tcp11l2 Syf2 Ip6k1
Smim11 Slc35b4 Fdps Fem1a Ccdc126 Gspt1 Ric8b Eloc Wdpcp Mdh1 Trmt1l Swt1 Pde6d Cops7b Maff Zc3h11a Zbed6 Calr3 1700030K09Rik Chmp4b Nutf2 Ccdc90b Kcna5 Rttn Ctu1
Snx17 Eif2b4 Rabac1 Nop16 Mmachc Higd2a Ccdc163 Mttp Trmt10a Pim1 Cnot4 Zbtb5 Invs Erp44 Ccdc150 Ppme1 C2cd3 Eif2s2 Nprl2 Cyb561d2 Mfn2 Ccne2 Rpf1 Snx27 Slc12a6
Sirt4 Tssc4 Rab30 Vti1b Neil1 Gmfg Pprc1 Cfap20 Cdk5 Ndufv1 Rora Rab29 Jarid2 Hscb Chek2 Psma2 Mrpl32 Cry1 Jmy Rab5c Thrap3 Epc2 Cep97 Cpap Xpot
Gsk3a Atg4c Ppp6c Ubxn8 Coq8a Zfp189 Mrpl50 Srprb Cenpa Zfp119a Ammecr1l Fcho2 Kpna3 Supt4a Iftap Peli1 Tsc1 Cdadc1 Crnkl1 Cfap61 Ctdp1 Zmat5 Uqcr10 Snw1 Vipas39
Ahsa1 Fbxl19 Tsc22d4 Rpl7 Rdh10 Ehmt1 Zcwpw2 Azi2 Zfp959 Wdtc1 Itpr1 Phactr4 Nedd8 Gmpr2 Mettl8 Dcaf17 Ankrd11 Dhx33 Zfp180 Hmgb1 Cbr4 Cant1 Phb1 Fam8a1 Timm13
Ddx24 Psmd4 Mitf Cds2 Ap2s1 Ado Zfp260 Mea1 Klhdc3 Thap11 Setx Top3a Smcr8 Frat2 Gtpbp2 Serinc1 Ahctf1 Stau1 Dync1i2 Ciao3 Zfp383 Rps27a Clhc1 Wasf2 Btbd8
Rab5b Setmar Gpn3 Fam216a Pank3 Vrk1 Phf23 Polrmt Sugp2 Armc6 Zcchc7 Cdc45 Tpr Odr4 Sspn Rpl41 Kif2c Mpp7 Bet1 Wdr46 Pfdn6 Usp35 Kctd21 Kmt2b Oga
Ltb Ankrd13c Asxl1 Proser3 Hspb6 Zranb3 R3hdm1 Rps29 Lrrc61 Bcas3 Insr Wrnip1 Commd9 Riok3 Ero1b Pdcd10 Noazfp Wdfy2 4833439L19Rik Ywhag Rnf38 Wapl Birc2 Zfr Tmem59
Tceanc2 Chchd6 Zfp46 Sugp1 Mau2 Zfp473 Vrk3 Acbd5 Edem3 Nudt13 Nmt1 Uhrf2 Slc29a2 Tfeb Exo1 Mcm7 Ap4m1 Serpini1 Rplp2 Bbc3 Tmem127 Ciao1 Snx16 Ifrd1 B3galnt2
Zfp277 Dock4 Dnajb12 Gpr137 Bad Ttc13 Arv1 Nub1 Gpr108 Nucb1 Fam53c Prkci Ttc41 Hsp90b1 Tspan4 Gatb Espl1 Hsbp1 Selenop Frat1 Kbtbd8 Traf7 Klf15 Dnajb9 Pik3ca
Fntb Ift70b Krr1 Slc10a6 Maml3 Zfc3h1 Thap2 Fbxo9 Cilk1 Rdh14 Afg1l Amz2 Sesn1 Ddx23 Crebrf Aph1a Zfp874a Sp4 Nr6a1 Derl1 Bbs9 Kif13b Nrde2 Tmem147 Thoc3
Rasgrp2 Gtf2h4 Txndc9 Eif5b Unk Cstf2t Pou2f1 Rita1 Ddx54 Rps6ka5 Wipi2 Bnip3l Fbxw11 Ndc1 Mzf1 Ubqln4 Lamtor2 Pacc1 Ino80e Hirip3 Adss Clpp Ddx49 Cope Prpf19
Atp5po Tmem71 Rad21 Maz Fam117b Syt3 Pnpla7 Mrpl41 Sugct Mplkip Rpl6 Rnf10 Gpank1 Csnk2b Rpl31 Cox20 Virma Zswim9 Lig1 Ifrd2 Adck1 Znfx1 Hsph1 Tha1 Sart1
Slc38a7 Josd2 Cep57l1 Plekha1 Tsnaxip1 Ranbp10 St3gal2 Cep162 Crbn Dad1 Ca11 Abhd4 Zfp36l2 Eml6 Cacfd1 Zfp13 Cnot10 N4bp2l2 Ube2f Rbm39 Zfp84 Ccnd3 Bbs2 Fam185a Ccdc146
Ubn2 Slc39a13 Txnl4a Mark2 Naa12 Ksr1 Mex3a Dcaf1 Sfxn5 Utp11 Srrm2 Etfdh 4930579G24Rik Ahcyl2 Msl2 Dus3l Suco Retsat Elmod3 Zfp119b Ppp1r7 Pask Slc38a9 Scaf1 Mrpl19
Klf9 Abcc5 Xpo7 Tmtc3 Cep290 Zfp91 Lpxn Oser1 Dhx30 Kmt2c Zfp691 Lman2 Ahcy Cc2d1a Brme1 Atl3 Lnpep Ppp2r5b Timm21 Fbxo15 Tbc1d15 Rbm18 Mrrf Wdr18 Dusp4
Hikeshi Vps26b Ncapd3 Bahcc1 Thoc6 Hcfc1r1 Slc25a27 Cyp39a1 Serinc3 Htra2 Dimt1 Ccdc117 Rae1 Zdhhc14 Eif4e Ufsp2 Cfap96 Cdk19 Snx3 Rpain Cited2 Cherp Sec62 Serbp1 Dhx35
Bcl6 Polk Cert1 Ssr2 Bicd2 Fnbp1l Ubap2 Plekhm1 Dctn2 Zfp113 Slc25a11 Rnf167 Zfp933 Setd3 Ciao2a Pan3 Cand1 Rbl2 Taf8 Zfyve19 Dnajc17 Armc1 Srcap Rpp30 Suclg1
Mical3 Gm527 Atf6b Clpb Ubxn7 Zfp729b Fmr1 Wdr45 Tmem33 Zfp280d Tpgs2 AW554918 Poc1a Lsm10 Ezh1 Mvb12a Alg14 Fhit Fbf1 Cdc25a Capn15 Dmac2 Ccdc28a Fbxw7 Phf8
Gabpa Atp5pf Zfp369 Zfp112 Smug1 Slc38a2 Armh3 Pgm2l1 Zfp444 Scrib Mthfs Cep120 Abtb1 Ttc33 Becn1 Nadk Cr1l Amn1 Lrrc45 Cenpx Tmem245 Polr1b Sdccag8 Cep170 Bub1b
Srp54c Srp54b Ggps1 Arid4b Rpl15 Nkiras1 Mon1a Cdc6 Hspb1 Herpud2 Clk1 Knl1 Wwox Zfp108 Vezt Fgd6 Ppcdc Rab3gap2 Ubxn4 Tonsl Cdkl4 Pigu Atp5mc1 Xndc1 Rnf121
Zfp354a Bmal1 Wipi1 Zfp128 Plscr4 Calm2 Spty2d1 Rps26 Stxbp5 Xrra1 Spcs2 Iba57 Dnajc18 Ttbk2 Tnfaip1 Ift20 Vps50 Arhgap12 Cltc Ccnk Nicn1 Tmem129 Tacc3 Eri3 Castor2
Rnf145 Bsdc1 Tfdp2 Elk3 Zcwpw1 Prrg2 Nosip Mepce R3hcc1l Eif1 Cdip1 Ilf3 Eif2ak3 Dnajc12 Nup205 Tmem11 Atxn7l1 Jtb Acly Tpgs1 Tbc1d23 Zfp110 Rnmt Dynlt2a2 Dynlt2a3
Mims1 Cetn3 Abi1 Rpl3 Rpl27 Cmas Zfp568 Ncoa3 Il4ra Fmc1 Sel1l Lmbr1l Rpp14 Htd2 Hip1 Exoc4 Gtpbp8 Tcte3 Sec23a Mthfsl Ints13 Fgfr1op2 Khsrp Gpbp1l1 Pip4p1
Trpc4ap Kbtbd7 Specc1 Zfp263 Spc25 Chordc1 Wasf1 Cdc40 Lrwd1 Alkbh4 Srebf2 Erlec1 Asb3 Paip2b Med24 Sbno2 Rap2a Rfx1 Cnot1 Scrn3 Cirsr Dync1li1 Prorp Rab33b Gabpb1
Ushbp1 Tmed5 Ccdc18 Babam1 Atp5f1d Kdm2b Rubcn Lztr1 Wdr12 Carf Hmg20a AW146154 Zfp90 Kdm4b Trak2 Rwdd1 Mrpl24 Morf4l1 Kifc1 Tbc1d10b Mylpf Ube2n Chst12 Rabl3 Gtf2e1
Crebzf Msh3 Dhfr Ddx46 Ablim2 Rhbdd2 Ift70a1 Zswim4 Mob2 Ddx47 Ermardl1 Saysd1 L3mbtl2 Zbtb41 Hexim1 Fbxo48 Kdm3a Zfp1 Vkorc1l1 Zfp446 Ints3 Pink1 Srd5a1 Nsun2 2210016L21Rik
Cdc34 Sh3gl1 Bag6 Bcl2l11 Susd6 Pbld1 C87436 Esco2 Rad51 Ccp110 Picalm Ubl3 Ccdc22 Akap10 Chfr Zfp433 Gm32687 Sass6 Enkd1 Atf2 4933405L10Rik Ermard Wdcp Gpkow Wrap53
Trp53 Ermardl2 Tln1 Creb3 Cox7c Fdxacb1 Cfap68 Upf3b Tasor Ubr4 Haus1 Rnh1 Wrn Purg Abhd17a Sprtn Exoc8 Elp6 Lta4h Lin52 Aldh6a1 Tfpt Prpf31 Tmod3 Rab1a
BC003965 Stat1 Pip5k1c Mocs1 Vps13b Tbc1d8b Bod1 Vps41 Zfp457 Rplp0 Atg2a Ppp1r37 Ube2h Smg9 Rab1b Inpp5b Tarbp2 Ttc32 Imp3 Matcap2 Tbx3 Dusp6 Mxi1 Kat6b Abl1
Cdkn2d Sptan1 Pibf1 Dis3 Zfp94 Trub1 Zfp513 Ttc9c Ramac Hnrnpul2 Harbi1 Atg13 Tle4 Gar1 Cyp4f13 Ccnt1 Itsn1 Cryzl1 Prkcsh Odad3 Zfp93 Npc1 Rab35 Spice1 Fam222a
Daam1 Nek7 Eif4g2 Fbxo46 Clp1 Tut4 Nr3c1 Smim30 Thbs3 Mtx1 Mpdu1 Eif3c Crem Mrpl44 Fam193a Dars2 Zfp696 Klf7 Rab8a Phip Zfp74 Mrpl54 Notch4 Ndrg2 Cyrib
